Organism: Homo sapiens
Source: Enrichr library Transcription Factor PPIs
Set type: proteins that physically interact with the named protein or belong to its complex

Genes (98):
- EXOSC2 (exosome component 2)
- RPL7A (ribosomal protein L7a)
- CUL3 (cullin 3)
- PABPC1 (poly(A) binding protein cytoplasmic 1)
- CSN2 (casein beta)
- EDC3 (enhancer of mRNA decapping 3)
- NDRG1 (N-myc downstream regulated 1)
- SMG1 (SMG1 nonsense mediated mRNA decay associated PI3K related kinase)
- HNRNPU (heterogeneous nuclear ribonucleoprotein U)
- MAGOH (mago homolog, exon junction complex subunit)
- UBD (ubiquitin like modifier D)
- CAND1 (cullin associated and neddylation dissociated 1)
- ATM (ATM serine/threonine kinase)
- YWHAZ (tyrosine 3-monooxygenase/tryptophan 5-monooxygenase activation protein zeta)
- COPS5 (COP9 signalosome subunit 5)
- UPF3A (UPF3A regulator of nonsense mediated mRNA decay)
- GNPTG (N-acetylglucosamine-1-phosphate transferase subunit gamma)
- SMG6 (SMG6 nonsense mediated mRNA decay factor)
- UPF2 (UPF2 regulator of nonsense mediated mRNA decay)
- SMG7 (SMG7 nonsense mediated mRNA decay factor)
- RPS3 (ribosomal protein S3)
- HDAC5 (histone deacetylase 5)
- RPRD2 (regulation of nuclear pre-mRNA domain containing 2)
- PCLAF (PCNA clamp associated factor)
- DCP2 (decapping mRNA 2)
- RPS6 (ribosomal protein S6)
- RPL11 (ribosomal protein L11)
- NADSYN1 (NAD synthetase 1)
- STAU1 (staufen double-stranded RNA binding protein 1)
- GSPT1 (G1 to S phase transition 1)
- RBM8A (RNA binding motif protein 8A)
- HDLBP (high density lipoprotein binding protein)
- NCBP2 (nuclear cap binding protein subunit 2)
- PNRC1 (proline rich nuclear receptor coactivator 1)
- EXOSC10 (exosome component 10)
- SMG5 (SMG5 nonsense mediated mRNA decay factor)
- SLBP (stem-loop histone mRNA binding protein)
- PARN (poly(A)-specific ribonuclease)
- YWHAQ (tyrosine 3-monooxygenase/tryptophan 5-monooxygenase activation protein theta)
- EEF2 (eukaryotic translation elongation factor 2)
- PEF1 (penta-EF-hand domain containing 1)
- EIF2S2 (eukaryotic translation initiation factor 2 subunit beta)
- ITGA4 (integrin subunit alpha 4)
- SRRM1 (serine and arginine repetitive matrix 1)
- NCBP1 (nuclear cap binding protein subunit 1)
- POU5F1 (POU class 5 homeobox 1)
- EDC4 (enhancer of mRNA decapping 4)
- TSG101 (tumor susceptibility 101)
- DDX6 (DEAD-box helicase 6)
- SIRT7 (sirtuin 7)
- CSNK2B (casein kinase 2 beta)
- POLR2A (RNA polymerase II subunit A)
- EIF2S1 (eukaryotic translation initiation factor 2 subunit alpha)
- CUL5 (cullin 5)
- MID1 (midline 1)
- CCR4 (C-C motif chemokine receptor 4)
- FN1 (fibronectin 1)
- ACSS2 (acyl-CoA synthetase short chain family member 2)
- HIRA (histone cell cycle regulator)
- ADAR (adenosine deaminase RNA specific)
- PNRC2 (proline rich nuclear receptor coactivator 2)
- SMG8 (SMG8 nonsense mediated mRNA decay factor)
- EXOSC4 (exosome component 4)
- SNRPN (small nuclear ribonucleoprotein polypeptide N)
- TF (transferrin)
- POLD1 (DNA polymerase delta 1, catalytic subunit)
- DDB1 (damage specific DNA binding protein 1)
- TRMT112 (tRNA methyltransferase activator subunit 11-2)
- EIF3A (eukaryotic translation initiation factor 3 subunit A)
- ALYREF (Aly/REF export factor)
- RNPS1 (RNA binding protein with serine rich domain 1)
- DEK (DEK proto-oncogene)
- XRN1 (5'-3' exoribonuclease 1)
- TMX1 (thioredoxin related transmembrane protein 1)
- DCP1A (decapping mRNA 1A)
- GSPT2 (G1 to S phase transition 2)
- RHOXF2 (Rhox homeobox family member 2)
- EIF4A3 (eukaryotic translation initiation factor 4A3)
- INTS6 (integrator complex subunit 6)
- EIF3B (eukaryotic translation initiation factor 3 subunit B)
- UBC (ubiquitin C)
- ESR1 (estrogen receptor 1)
- VPS35 (VPS35 retromer complex component)
- CLP1 (cleavage factor polyribonucleotide kinase subunit 1)
- SMG9 (SMG9 nonsense mediated mRNA decay factor)
- VCAM1 (vascular cell adhesion molecule 1)
- SNRPB (small nuclear ribonucleoprotein polypeptides B and B1)
- EIF3F (eukaryotic translation initiation factor 3 subunit F)
- ABHD16A (abhydrolase domain containing 16A, phospholipase)
- NXF1 (nuclear RNA export factor 1)
- HBB (hemoglobin subunit beta)
- ATR (ATR checkpoint kinase)
- EIF2A (eukaryotic translation initiation factor 2A)
- ETF1 (eukaryotic translation termination factor 1)
- UPF3B (UPF3B regulator of nonsense mediated mRNA decay)
- CDK2 (cyclin dependent kinase 2)
- PLEKHB2 (pleckstrin homology domain containing B2)
- NAA38 (N-alpha-acetyltransferase 38, NatC auxiliary subunit)

Gene list: UPF1
